Organism: Drosophila melanogaster
Source: Alliance of Genome Resources curated wild-type expression

Genes expressed here (2):
- Antp (Antennapedia): (embryonic stage 13, in situ reporter) PMID:9436985
- CdGAPr (Cd GTPase activating protein-related): (embryonic stage 13, RNA in situ) PMID:10842085; (embryonic stage 14, RNA in situ) PMID:10842085

Structure: metathoracic segment posterior compartment
Any embryonic segment posterior compartment (FBbt:00111532) that is part of some metathoracic segment (FBbt:00000019).
Identifier: FBbt:00007637
Parent terms: is a embryonic segment posterior compartment; part of metathoracic segment; part of parasegment 6
